ganglioside biosynthetic process
Homo sapiens, Harmonizome dataset GO Biological Process Annotations 2025

The chemical reactions and pathways resulting in the formation of ceramide oligosaccharides carrying in addition to other sugar residues, one or more sialic acid residues. (Gene Ontology, GO_0001574)

Link: http://amigo.geneontology.org/amigo/term/GO:0001574
Set type: biological process
Association: gene-biological process associations from curated gene annotations
Measurement: association by literature curation

Genes (16):
- B3GALT4 (beta-1,3-galactosyltransferase 4)
- B4GALNT1 (beta-1,4-N-acetyl-galactosaminyltransferase 1)
- B4GALT5 (beta-1,4-galactosyltransferase 5)
- B4GALT6 (beta-1,4-galactosyltransferase 6)
- C20orf173 (chromosome 20 open reading frame 173)
- ST3GAL1 (ST3 beta-galactoside alpha-2,3-sialyltransferase 1)
- ST3GAL2 (ST3 beta-galactoside alpha-2,3-sialyltransferase 2)
- ST3GAL5 (ST3 beta-galactoside alpha-2,3-sialyltransferase 5)
- ST6GALNAC3 (ST6 N-acetylgalactosaminide alpha-2,6-sialyltransferase 3)
- ST6GALNAC4 (ST6 N-acetylgalactosaminide alpha-2,6-sialyltransferase 4)
- ST6GALNAC5 (ST6 N-acetylgalactosaminide alpha-2,6-sialyltransferase 5)
- ST6GALNAC6 (ST6 N-acetylgalactosaminide alpha-2,6-sialyltransferase 6)
- ST8SIA2 (ST8 alpha-N-acetyl-neuraminide alpha-2,8-sialyltransferase 2)
- ST8SIA3 (ST8 alpha-N-acetyl-neuraminide alpha-2,8-sialyltransferase 3)
- ST8SIA4 (ST8 alpha-N-acetyl-neuraminide alpha-2,8-sialyltransferase 4)
- ST8SIA6 (ST8 alpha-N-acetyl-neuraminide alpha-2,8-sialyltransferase 6)
